PLAG1 (PLAG1 zinc finger)
Homo sapiens, ChEA3, GTEx co-expression library

Content: the 300 genes whose expression follows the factor's most closely across GTEx samples

Co-expressed genes (300):
GOPC, VPS13C, GAS2L3, ZDHHC8, ADAM10, GXYLT1, PCOLCE-AS1, NEK1, RUNX2, PCNX4, TET1, FOXD3-AS1, ATM, ABCA8, MIA, FKTN, PLXNA3, P3H1, COL6A4P1, CDH19, PMP22, ARHGAP19, SH3PXD2A, IGF2BP2, EPG5,
FOXD3, VGLL3, PRX, PLEKHA4, BMP8B, SPTBN5, AHR, EHBP1, AHNAK, CPSF6, CEP290, LMO7DN, ARHGEF10, GLT8D1, ZSCAN23, PTPDC1, CHL1-AS1, U2SURP, USP53, MAP3K7, COL28A1, NCMAP, PTGFR, LGI4, STAT2,
EGFL8, CLDN19, SMCO3, EXOSC10, LCTL, TTC21B, DRP2, NID2, TRPM7, LMTK1, ITGB8, SCN7A, KCNQ1OT1, BIRC7, CHCHD7, OR6B2, BICD1, CCDC93, DYNC2H1, CUL7, SORCS1, FIGN, ANGPTL7, PPIP5K2, TMX3,
PODNL1, ZRANB2, ZSCAN30, MXRA8, PLEC, TAS2R5, EIF2AK4, GNRH1, APOD, LRCH3, PEAK1, NKTR, SPIN2A, LAMB1, ELMOD2, MAP3K4, SLC25A36, PAPPA, GPR173, PPWD1, RBM12B, LMO7DN-IT1, CNTF, MME, RECK,
DCLK3, PCOLCE, SFRP5, EVC, CEP44, TMEM263, GLI1, INSC, RBM26, DIRC1, DDX17, TMEM119, GPX8, CHEK2, MPZ, SYT10, ABCA10, SRGAP1, ZNF283, KIF19, IGF2BP3, CHL1-AS2, SEMA5A, NAV3, CYP2U1,
LINC01111, PRICKLE1, FMNL3, STX16, ZNF621, KANK4, GPSM1, MON2, ZNF320, ZNF32-AS2, ZC3HAV1L, TNPO1, FAM156B, COPA, ITGA6, DCAF16, OR6B3, ZNF559, ZNF132, PTAR1, FOXD1, TENM3, KLHL9, KCNK12, CLEC11A,
SOX10, COL6A3, BPTF, TRAM2, TAS2R31, ZNF665, TAS2R20, DPY19L4, LINC02529, ZNF234, E2F5, DHH, ZNF175, CPLANE1, EPB41L2, WNT6, LINC00517, FZD2, SRRM1, UBXN7, TAS2R19, HERC4, DCBLD2, FUBP1, QSER1,
SEMA3B, PAPLN, SEMA4C, FKBP10, CDKN2A, DSE, RCN1, PTPRU, TMEM39A, CDH11, ZMYM6, CHMP4B, SMARCAD1, NGFR, HOXC6, KCTD9, OLFML3, ZNF225, GFRA3, EMILIN3, DKK1, ZMAT1, KDELR3, TMPRSS5, ZNF214,
SF3B1, ZNF841, C5orf15, FKBP14, VIT, ODF2L, ZNF550, SMC5, MYSM1, CSNK1G3, OR7E12P, POT1, STARD13, ADGRD1, MICALL2, PRELID3A, RASA1, ANKRD36B, FUT8, WDR75, NUFIP2, EXOSC9, STEAP1B, EDA2R, MDK,
PHIP, PCDHGA11, ZKSCAN7, LNCTAM34A, DOCK7, ZNF221, ZBTB37, PCDHGB4, EPM2AIP1, WSB1, TRIO, CAHM, PTCH1, WASHC4, COPB1, TMEM67, ZNF780B, ZNF337-AS1, CLDN20, ZBTB1, PLEKHA8, ANKRD11, TTC14, FBN1, ZNF528,
ARHGAP39, HSPA12A, PROX2, AASDH, PAXBP1, LINC00968, ANKRD26, COL1A2, PCDH18, LINC02454, AGO3, SECISBP2L, FAM218A, LRP1, ZNF292, WNT5A, NUP160, MTX3, SERPINB9, XPC, TEAD1, PRIMA1, CCBE1, CYP7B1, POFUT2,
UXS1, SLC25A48, IFNE, SSH1, ZBTB25, RBM33, TNS3, ARGLU1, ZNF224, TBC1D32, FAP, SLC24A1, CCNT2, TENM2, LENG8, GANAB, SKP2, SRSF11, BICC1, ZNF286A, BIRC2, PLOD3, SLC35B3, TLDC2, ZNF578
